Organism: Mus musculus
Source: miEAA, miRTarBase mature

microRNAs (20):
- mmu-miR-466d-3p
- mmu-miR-466m-3p
- mmu-miR-466f-3p
- mmu-miR-466c-3p
- mmu-miR-495-3p
- mmu-miR-1b-5p
- mmu-miR-466b-3p
- mmu-miR-467g
- mmu-miR-466i-3p
- mmu-miR-297b-3p
- mmu-miR-329-3p
- mmu-miR-362-3p
- mmu-miR-466o-3p
- mmu-miR-466p-3p
- mmu-miR-669m-3p
- mmu-miR-466a-3p
- mmu-miR-466n-3p
- mmu-miR-1192
- mmu-miR-466e-3p
- mmu-miR-669f-3p

microRNA set: Wfdc12
